Kinesin I complex
Homo sapiens, Enrichr library Jensen COMPARTMENTS

Set type: proteins located in a subcellular compartment
Resource: http://compartments.jensenlab.org/

Genes (40):
APLP2, CENPE, COPB2, DCTN1, DCTN2, E7EVH7, ECT2, FEZ1, GOLGB1, IKBKG, JAKMIP1, KCNA5, KCNC1, KIF11, KIF1A, KIF1C, KIF2C, KIF3A, KIF4A, KIF5B, KIF5C, KIFC2, KLC1, KLC2, KLC3,
MAPK10, MAPK8IP1, MAPK8IP3, NTF3, NTRK2, NTRK3, ODF1, PSEN1, RAB4A, RAB7A, RACGAP1, RBM8A, SPAG9, STAU1, SYBU
